Set: Small cell lung cancer childhood
Species: Homo sapiens
Database: Enrichr library Rare Diseases AutoRIF Gene Lists
Set type: genes associated with a disease
Resource: https://amp.pharm.mssm.edu/geneshot/

Genes (88):
- ACE (angiotensin I converting enzyme)
- ALK (ALK receptor tyrosine kinase)
- APC (APC regulator of Wnt signaling pathway)
- ASCL1 (achaete-scute family bHLH transcription factor 1)
- ASL (argininosuccinate lyase)
- ATR (ATR checkpoint kinase)
- AURKA (aurora kinase A)
- AURKB (aurora kinase B)
- AVP (arginine vasopressin)
- B2M (beta-2-microglobulin)
- BAD (BCL2 associated agonist of cell death)
- BCL2L1 (BCL2 like 1)
- BCR (BCR activator of RhoGEF and GTPase)
- BID (BH3 interacting domain death agonist)
- BRD7 (bromodomain containing 7)
- CALY (calcyon neuron specific vesicular protein)
- CASP3 (caspase 3)
- CD34 (CD34 molecule)
- CD99 (CD99 molecule (Xg blood group))
- CDC20 (cell division cycle 20)
- CDH1 (cadherin 1)
- CREB1 (cAMP responsive element binding protein 1)
- CRH (corticotropin releasing hormone)
- CRMP1 (collapsin response mediator protein 1)
- DPYSL2 (dihydropyrimidinase like 2)
- DPYSL3 (dihydropyrimidinase like 3)
- EFS (embryonal Fyn-associated substrate)
- EGFR (epidermal growth factor receptor)
- EML4 (EMAP like 4)
- ETV6 (ETS variant transcription factor 6)
- FANCA (FA complementation group A)
- FAS (Fas cell surface death receptor)
- FCGRT (Fc gamma receptor and transporter)
- FKBP5 (FKBP prolyl isomerase 5)
- FNDC5 (fibronectin type III domain containing 5)
- FOS (Fos proto-oncogene, AP-1 transcription factor subunit)
- FSHB (follicle stimulating hormone subunit beta)
- GRP (gastrin releasing peptide)
- HDAC1 (histone deacetylase 1)
- HRAS (HRas proto-oncogene, GTPase)
- IGF1R (insulin like growth factor 1 receptor)
- IGFBP1 (insulin like growth factor binding protein 1)
- INS (insulin)
- KIT (KIT proto-oncogene, receptor tyrosine kinase)
- KY (kyphoscoliosis peptidase)
- L1CAM (L1 cell adhesion molecule)
- LTK (leukocyte receptor tyrosine kinase)
- MKI67 (marker of proliferation Ki-67)
- MTOR (mechanistic target of rapamycin kinase)
- MUC2 (mucin 2, oligomeric mucus/gel-forming)
- MUC6 (mucin 6, oligomeric mucus/gel-forming (gene/pseudogene))
- MYC (MYC proto-oncogene, bHLH transcription factor)
- MYCN (MYCN proto-oncogene, bHLH transcription factor)
- MYOD1 (myogenic differentiation 1)
- NCAM1 (neural cell adhesion molecule 1)
- NGF (nerve growth factor)
- NKX2-1 (NK2 homeobox 1)
- NODAL (nodal growth differentiation factor)
- NR3C1 (nuclear receptor subfamily 3 group C member 1)
- NTRK3 (neurotrophic receptor tyrosine kinase 3)
- OAT (ornithine aminotransferase)
- ODC1 (ornithine decarboxylase 1)
- OLFM1 (olfactomedin 1)
- ORM1 (orosomucoid 1)
- ORMDL3 (ORMDL sphingolipid biosynthesis regulator 3)
- PBRM1 (polybromo 1)
- PDGFRA (platelet derived growth factor receptor alpha)
- PDGFRB (platelet derived growth factor receptor beta)
- PLK1 (polo like kinase 1)
- POMC (proopiomelanocortin)
- RB1 (RB transcriptional corepressor 1)
- REN (renin)
- RHO (rhodopsin)
- RRM1 (ribonucleotide reductase catalytic subunit M1)
- SHH (sonic hedgehog signaling molecule)
- SMO (smoothened, frizzled class receptor)
- SP2 (Sp2 transcription factor)
- STAT3 (signal transducer and activator of transcription 3)
- STMN1 (stathmin 1)
- SYK (spleen associated tyrosine kinase)
- SYP (synaptophysin)
- TNF (tumor necrosis factor)
- TNNT1 (troponin T1, slow skeletal type)
- TOP1 (DNA topoisomerase I)
- TOP2A (DNA topoisomerase II alpha)
- TPM3 (tropomyosin 3)
- TTF1 (transcription termination factor 1)
- WT1 (WT1 transcription factor)
